negative regulation of humoral immune response mediated by circulating immunoglobulin
Homo sapiens, Gene Ontology annotations

Any process that stops, prevents, or reduces the frequency, rate, or extent of a humoral immune response mediated by circulating immunoglobulin.

Identifier: GO:0002924
Synonyms: down regulation of humoral immune response mediated by circulating immunoglobulin; down-regulation of humoral immune response mediated by circulating immunoglobulin; downregulation of humoral immune response mediated by circulating immunoglobulin
Parent terms: is a negative regulation of immunoglobulin mediated immune response; is a negative regulation of humoral immune response; is a regulation of humoral immune response mediated by circulating immunoglobulin
Regulates: negatively regulates humoral immune response mediated by circulating immunoglobulin
Child terms with annotated genes: negative regulation of complement activation, classical pathway (7)
Aspect: biological process
Evidence codes: IEA electronic annotation; ISS sequence or structural similarity; TAS traceable author statement

Genes annotated directly (2):
- FOXJ1 (forkhead box J1): involved in, ISS; IEA
- FCGR2B (Fc gamma receptor IIb): involved in, TAS PMID:26683154

Further genes annotated to more specific terms (7):
- C4BPA (complement component 4 binding protein alpha)
- C4BPB (complement component 4 binding protein beta)
- CD46 (CD46 molecule)
- CR1 (complement C3b/C4b receptor 1 (Knops blood group))
- CR1L (complement C3b/C4b receptor 1 like)
- CR2 (complement C3d receptor 2)
- SUSD4 (sushi domain containing 4)
